# absent pinna reflex

Organism: Mus musculus (genes given as human orthologs)
Source: Harmonizome dataset MPO Gene-Phenotype Associations
Set type: phenotype
Association: gene-phenotype associations from phenotyping studies of knockout mice
Measurement: association by various assays depending on phenotype

complete failure to respond to an auditory stimulus by a characteristic ear twitch (Mammalian Phenotype Ontology, MP_0006358)

Genes (46):
TFAP2A, ATP2B2, OTOF, MYO15A, SLC12A7, MITF, MCPH1, CACNA1D, WHRN, ATP6V0A4, SIX1, ESPN, GJB6, MYO7A, LOC102723475, FGF3, KLC2, LMX1A, ILDR1, CASP3, GFI1, USH1C, ISL1, RDX, SLC26A4,
KCNQ1, TRAM2, OTOG, EMX2, FOXI1, SUN1, TMC1, MIR96, KCNJ10, SALL4, SLC12A2, SLC25A21, CDH23, MKKS, FBXO11, SCN8A, POU4F3, PTPRQ, SPNS2, MYO6, MYSM1

Link: http://www.informatics.jax.org/searches/Phat.cgi?id=MP:0006358
